Organism: Sus scrofa
Source: Gene Ontology annotations
Aspect: cellular component
Evidence codes: IEA electronic annotation

Genes annotated directly (1):
- UBQLN4 (ubiquilin 4): colocalizes with, IEA

GO term: nuclear proteasome complex
A proteasome found in the nucleus of a cell.
Identifier: GO:0031595
Parent terms: is a proteasome complex; is a nuclear protein-containing complex; part of nuclear lumen
